# PRDX4

Organism: Homo sapiens
Source: miEAA, miRTarBase mature

microRNAs (6):
hsa-miR-769-5p hsa-miR-615-3p hsa-miR-484 hsa-miR-3619-5p hsa-miR-1229-3p hsa-miR-222-3p
